# Tubulin IN 35

Organism: Homo sapiens
Source: Probes & Drugs

Targets (15):
- TUBA4A (tubulin alpha 4a): biochemical pActivity 5.25
- TUBB6 (tubulin beta 6 class V): biochemical pActivity 5.25
- TUBB3 (tubulin beta 3 class III): biochemical pActivity 5.25
- TUBB2B (tubulin beta 2B class IIb): biochemical pActivity 5.25
- TUBB4A (tubulin beta 4A class IVa): biochemical pActivity 5.25
- TUBA3C (tubulin alpha 3c): biochemical pActivity 5.25
- TUBA1A (tubulin alpha 1a): biochemical pActivity 5.25
- TUBA3E (tubulin alpha 3e): biochemical pActivity 5.25
- TUBA1B (tubulin alpha 1b): biochemical pActivity 5.25
- TUBB2A (tubulin beta 2A class IIa): biochemical pActivity 5.25
- TUBB4B (tubulin beta 4B class IVb): biochemical pActivity 5.25
- TUBB (tubulin beta class I): biochemical pActivity 5.25
- TUBB8 (tubulin beta 8 class VIII): biochemical pActivity 5.25
- TUBB1 (tubulin beta 1 class VI): biochemical pActivity 5.25
- TUBA1C (tubulin alpha 1c): biochemical pActivity 5.25
